# PMC5884424-NIHMS74384-supplement-Supplementary Table 11.Xlsx-Deg MEP Vs MLP up-Unnamed 0

Organism: Homo sapiens
Source: Enrichr library Rummagene signatures
Set type: gene sets mined from supplementary tables of open-access papers
Resource: https://rummagene.com/

Labelled up (933):
DCAF13, LSM12, TOR1AIP1, PSMC4, PCCB, FOXRED2, TRH, APIP, UBL4A, STRADB, GPI, FAM178B, DNAJC15, MRPS22, CCNC, PSMB5, REXO5, ALG8, LEPR, ATP2B4, CYCS, ATP6V0A1, EOGT, CST7, S100A4,
RTCB, PIGO, CCNF, LAS1L, SLC10A5, MAPRE1, YIF1B, PSMC3, NIPSNAP1, YWHAE, TFR2, ZNF420, KCNQ5, RTN3, NME1, TCP1, H2AZ1, WDHD1, DDX10, ZNF518B, RSU1, CENPM, VMP1, RAD51AP1, SLC39A4,
MRPL3, SPIN4, KCTD15, NCAPH2, HNRNPA2B1, CXADR, SKAP2, ITM2A, MDH1, BEX3, COQ3, PPP2R1A, ANXA5, NSMCE1, HNRNPF, UFM1, SRSF6, EXOSC3, VDAC2, GATA2, FAM124B, MLLT11, APOBEC3D, EIF3M, STT3A,
RRM2, DRC8, MRPL48, ACO1, PCMT1, PPIE, ASAP1, MIMS2, DNA2, UGDH, DARS1, TOPBP1, DDOST, MRPL51, NMI, PSMC1, MICU1, POLE2, PPP3CA, DNAJC6, PPP5C, PPP1CB, NIPSNAP3A, RPA3, TUFM,
MCM3, CHD7, DHX9, MPC2, CTNNAL1, TPM3, SEPTIN7, GSTM1, EXOSC5, GPN1, SETMAR, SHMT1, VBP1, COPS5, VDAC3, KIF2C, PPT1, CALM2, PLOD2, METTL5, PRPS1, HACD3, NUDT7, MTHFD2, LETM1,
PARP1, MCM7, APOBEC3B, CDCA7, CEP55, DNAJC8, PLAC8, UBE2V2, EPDR1, NAA80, TNFAIP8, GPKOW, ERI2, CA2, GPR141, RANBP1, GCDH, OGFOD1, MCM4, FAM171A1, MPP1, LRPPRC, RAD23B, IDH3B, TRUB1,
RMND5A, BRCA2, HSPA5, EIF3J, FBN1, DECR1, SLC29A2, SUMF2, RAB38, PNRC2, MRPL19, DLC1, TMBIM6, NIPSNAP3B, NDUFC2-KCTD14, POLD3, PDHX, HS2ST1, NAA38, RPUSD2, CCT4, FASTKD2, CD38, CENPU, PON2,
PCNP, FHL1, TUBA1B, HAUS4, TRIM6, AFMID, OGG1, TMEM216, PDHB, TMED2, IFT140, KIT, MRPS9, INSIG2, RBBP4, TENT5A, DDX1, GINS1, GLUL, GALNT14, ZNF451, XRCC5, RFT1, PDIA4, APOC1,
ETV5, MND1, SORBS1, THOC5, SINHCAF, STAM, GTF2H5, FEZ2, FAM149B1, TCN2, DLD, CD55, PRPF38A, CHP1, KPNA2, FOSL1, PSTPIP2, TIMMDC1, MRPS18A, NDUFAB1, PGM2, GALM, CPPED1, PLA2G12A, ATXN10,
NOG, ELOVL5, SNX2, TRIM26, CUEDC2, MCM10, BOLA3, CKS1B, LYAR, PTPN11, KEL, NUP43, VRK1, MSH2, TBK1, NOP56, PHGDH, PNMT, NET1, CISD2, SRP9, SAR1A, TMEM242, RCL1, FANCG,
MOCS2, APOBEC3F, SFXN4, DEPDC7, BLZF1, CXCL3, ACTB, OAZ1, AHCY, ATP6V1A, MAOA, PIGW, ITGB3BP, APOBEC3H, AK4P3, HENMT1, ZDHHC2, GHITM, PPP1R9A, STAT5A, ACSM1, PSMF1, SUPT16H, CCNB1, EFTUD2,
FBXO7, ECH1, SRPRB, ABHD14A, MAPK1IP1L, CD36, AIDA, EPHX2, PKM, CLDND1, PLK4, CCT7, CCNH, SLC38A5, KARS1, WDR41, CENPS, RHAG, NPM1, CEP20, GSS, PARVB, TXNL1, PPM1H, ZNF679,
ATP5PB, PJA1, MSRB3, YES1, EIF4G2, PRKG2, BIRC5, MAP7, TTC1, TOMM22, SVOPL, TXLNA, MTPAP, PDLIM1, MAK16, CLEC9A, DDX39A, UQCRC1, ZNF367, SLC3A2, BRCA1, RAN, PGAP4, MAGED2, HPRT1,
HMGN5, JPT2, GNAI1, PARPBP, BUB3, TUBE1, TWNK, KLHL5, TTK, GMPS, NUP93, NUP155, PEX7, HPS3, CBX5, ZNF722, CPVL, FAM162A, MCM2, PTPN7, SEPTIN8, ASH2L, FAAP20, GSTM3, RAB11A,
MINPP1, MRPL58, FAM76A, BCAT1, CDKN3, PUM3, TESMIN, B3GNT2, LSM5, ELF1, NT5DC1, AK4, RPA1, EAF2, PIP4K2A, SMS, SARS1, SLC39A6, PUS7, CLGN, ERP44, GOLGA7, RDX, NASP, TIMCC,
PRDX2, SF3A3, CDC123, DYNC2LI1, PTPRF, NT5DC2, TRIM59, NUP62CL, HBB, OSTC, IQGAP3, BZW1, NRSN2, DPAGT1, PARK7, NEK3, RRM1, CHD1L, CTNNBL1, SUGT1, LDHA, ACAA2, HEBP1, IMPDH2, RAB7A,
PIN4, CERS2, FABP5, MS4A2, PSMA5, PRDX3, B3GLCT, RYR3, TSN, LYPLA1, PMS1, CNRIP1, PRKACB, TMEM14DP, DDIAS, TPMT, PRSS21, SSB, ERO1A, FASTKD3, ECHS1, ACTR6, IDNK, CBX3, MRPL1,
SHCBP1, PAPSS1, ADH5, CPA3, TIPIN, NT5C3A, PSMD14, CPB1, SLC22A17, PDCD5, CASP2, TIPRL, PNPO, MLLT3, EPRS1, CDCA5, FSTL1, ATP5MC1, GMPR, CCT8, MCRS1, VDAC1, CANX, ANAPC13, CENPV,
STOML2, NUSAP1, CCNB2, MTCH2, NOL11, PPIA, THRB, CASP3, CDC7, ZNF426, TREML2, CCDC181, RNASE1, CIAPIN1, LHFPL2, ASF1B, ANP32E, NFIA, STMN1, THYN1, ACSM3, KNTC1, KHDRBS3, MT2A, TM7SF3,
CDK6, TMEM14B, PELO, UBA3, LTA4H, UCP2, TMEM126A, HMMR, HBS1L, KNSTRN, ZBTB16, HDC, TMEM106C, TP53, HMGB2, FRA10AC1, BSG, RMP64, MICAL2, APOOL, BTF3L4, SERPINB6, USP11, RMDN2, UCK2,
MAGED1, BDH1, MT1X, GTF3C6, MTHFD1, HBD, PKIG, FABP5P3, HPGDS, THOC7, MCM5, LAMTOR2, ABRACL, PLEKHA8, GNG5B, EXO1, CD40, LAMTOR1, GATA1, CNOT9, HSPD1, SPC24, POLE3, RABL3, DMC1,
SSR1, NOP58, ESYT1, ABCC5, MYH10, PPA2, PDCD4, SLC29A1, SMPDL3B, ACAT2, SORD, FKBP3, BLVRA, FCER1A, TALDO1, CCNDBP1, RNASEH2A, FASTKD1, GGCT, CAPZA1, SLC25A27, BUB1B, AMHR2, PEX12, SLC40A1,
PPIL1, EXOSC7, RIDA, MPHOSPH6, HADH, SLC43A3, PRIM1, ECI2, RPN2, CDK4, SDCBP, STIP1, ATP5F1A, MAP7D3, MTIF2, TULP4, AK2, CASP9, FARSB, SMARCA1, RUVBL1, EEF1E1, CCT5, SMU1, PHF6,
CAT, RTF2, ALDH1A1, LRPAP1, PGK1, EIF2B1, ZW10, GSTM5, HSPA8, MECR, HIGD1A, PSMA4, SEPTIN11, RUVBL2, INIP, HAT1, NOLC1, CLSPN, MGST1, MRPS35, ADK, STXBP1, SEH1L, ATP5F1B, ALDH18A1,
PFKL, TAFA2, MAD2L1, BCL6B, POLQ, NT5M, EBNA1BP2, GFPT1, GATB, TECR, OAT, ARCN1, CREBL2, FHL2, TPST1, ZNF486, ACAT1, TMEM209, MYCT1, NDUFC2, CD84, NUCKS1, CLPB, PDZD8, PSMD11,
RHOBTB1, TYMS, IMPDH1, GINS2, METAP1, PLEKHA8P1, DEPDC1B, MRPS10, ZEB2, SNRPD3, INO80C, PRPS2, THBS1, SLC25A4, HACL1, SNX6, STON2, DTL, DHFR, SMUG1, TUBB2A, NUCB2, LEPROT, SMIM10L1, G6PC3,
UBE2C, SPCS2, EIF4E, SERPINB1, KLF9, KIFAP3, RFC2, MECOM, SLC39A8, ANXA7, NDUFB3, TESPA1, GSTZ1, ABCC4, CD164, ERAL1, UBA5, PLIN2, SRSF3, SRSF1, MMADHC, MRPL18, TADA3, PPA1, PRPF4,
TARS1, PLOD1, ATP7B, MMGT1, DUT, ALDOA, TCF19, UROD, PTGS1, DDX50, CALU, NARS1, MELK, DLAT, FUCA1, ATXN1, HSP90AB3P, SLC25A1, GTPBP4, SCD, CCT2, NDUFA2, REXO2, MS4A3, ABCE1,
CACYBP, ANXA1, QARS1, RPRD1A, ZNF286A, PLEKHG1, HSBP1, STMP1, MPV17L2, CSNK2A2, CRYGD, DENND10P1, STK17B, CCDC152, GTF2A2, DKC1, S100A6, MCM6, PUF60, MORF4L2, GCM1, GNL3, ALDH1B1, CDCA7L, AEBP2,
DLGAP5, HAUS1, FUCA2, GNAQ, RMND1, SLC35F2, LANCL2, GNAI3, NSDHL, TMEM230, BUB1, HDAC2, GLO1, SKA2, CHCHD3, SRP72, CRHBP, NNT, SEC22B, SUV39H2, MYB, ETAA1, ACADM, TMPO, CENPW,
SRI, MTRF1L, CRYM, DHFR2, CHCHD4, ARV1, PMP22, TFRC, ELOVL1, POLD2, ZNF506, EPGN, SH3BGRL, VMA21, PTH2R, APOBEC3G, CCT3, GDI2, HMGB1, DNMT1, HSP90AB1, NUDT15, XRCC6, COPS3, STRN3,
IPO5, DENND10, DNAJC12, TAL1, BCAP29, MEST, PGAM4, CA1, TUBA1C, POLR3F, DHRS7, PSMD8, RAP2B, CXCL2, CCNG1, IMPA1, GART, PTEN, NUDC, REC8, BAG2, TWSG1, ACLY, BZW2, POLR2H,
SERINC3, GFI1B, TMEM14C, MPI, RBBP7, DCUN1D1, NUP188, IKZF2, CDK1, STXBP6, ATP6V0A2, HLTF, ISOC1, ARHGEF19, BANF1, TMEM14EP, PA2G4, KYAT3, PHTF1, PGAM1, G3BP1, KIF15, CNBP, NBR1, PSD3,
FBXO4, RCBTB1, MRPL42, COMT, GNG5, WDR76, EREG, SNTB1, NNAT, PLD1, PDHA1, FANCI, NME8, CRACD, SYNCRIP, GAPDH, FKBP11, RPA2, BID, MOSPD3, SHMT2, CASP6, METTL25, EIF2S1, PRKAR2B,
NDUFS1, CFH, B4GALT2, PSMD12, GPATCH4, RAB3D, CWC27, ATIC, PDIA6, MIX23, CLNS1A, PRELID3B, IARS1, CCNE2, SLC14A1, NMT2, ARL6, SPCS1, YWHAZ, METTL1, TAF1B, TEX9, DCPH1, SRGN, NQO1,
DPH2, CSF2RB, EIF2A, EIF4E2, PDE6D, JKAMP, STEAP3, HELLS, PRADC1, MRTO4, CENPS-CORT, CENPK, TIMELESS, RBMX, LDHB, PRKAG1, DSCC1, RABEPK, GLRX3, ZNF410, CENPH, PLEKHA3, SKIL, TMX1, ITGB1,
POLR2C, DTD1, SNAPIN, POGLUT1, VWA5A, POLR3K, PCLAF, DYNLL1, PTK2, HDAC11, CAPZA2, UGGT2, ETFA, AXL, SDHD, MORN2, DHRS9, PAICS, TMEM33, SAE1, EPOR, CDC6, ZNF735, CD59, SLC27A2,
CXCL1, ZNF136, ATG3, TPI1, FREM1, RPN1, ZNF286B, ALDH6A1

Study: PMC5884424
